Organism: Saccharomyces cerevisiae S288C
Source: Gene Ontology annotations
Aspect: molecular function
Evidence codes: IBA biological aspect of ancestor; IDA direct assay; IEA electronic annotation; IMP mutant phenotype

Genes annotated directly (2):
- KIP2 (Kip2p): enables, IDA (part of microtubule polymerization) PMID:26576948; IDA (part of microtubule polymerization) PMID:37093124; IMP (part of microtubule polymerization) PMID:37093124
- STU2 (Stu2p): enables, IDA (part of microtubule polymerization) PMID:25172511; IEA; IBA

GO term: microtubule plus end polymerase activity
Catalysis of the transfer of tubulin dimers to the plus end of a microtubule. The reaction is reversible depending on the availability of dimers.
Identifier: GO:0061863
Parent terms: is a transferase activity; is a catalytic activity, acting on a protein
